Relations of Homo sapiens IBSP in MSigDB transcription factor motif sets, through Pathway Commons

IBSP has its expression controlled by FOXA2; FOXD1; FOXF2; FOXJ1; FOXL1; FOXO4; FOXQ1; NR1H4; POU1F1.